Penicillium rubens: curated Gene Ontology annotations
Source: UniProt-GOA
Evidence codes: IDA direct assay; ISS sequence or structural similarity

proteolysis (biological process, GO:0006508)
- P9WEW3 (Subtilisin-like serine protease Pen ch 13): involved in, IDA PMID:11893850; involved in, IDA PMID:16436150
- Q9URR2 (Subtilisin-like serine protease Pen ch 13.0101): involved in, ISS
- Q9P8G3 (Subtilisin-like serine protease Pen ch 18.0101): involved in, ISS

serine-type endopeptidase activity (molecular function, GO:0004252)
- P9WEW3: enables, IDA PMID:11893850; enables, IDA PMID:16436150
- Q9URR2: enables, ISS
- Q9P8G3: enables, ISS

extracellular region (cellular component, GO:0005576)
- P9WEW3: located in, IDA PMID:11893850; located in, IDA PMID:12602675; located in, IDA PMID:16436150
- Q9URR2: located in, ISS
